Organism: Homo sapiens
Source: miEAA, NPInter precursor

microRNAs (1):
- hsa-mir-320a

microRNA set: HIST1H3H
